Organism: Mus musculus
Source: Mouse Genome Informatics, Mammalian Phenotype annotations of single-gene genotypes

Genes whose perturbation gives this phenotype (5):
- Bace2 (beta-site APP-cleaving enzyme 2): Bace2<tm1Bdes>/Bace2<tm1Bdes> PMID:23754390
- Dct (dopachrome tautomerase): Dct<em3Jkn>/Dct<em3Jkn> PMID:33100333
- Kxd1 (KxDL motif containing 1): Kxd1<tm1Wli>/Kxd1<tm1Wli> PMID:22554196
- Pmel (premelanosome protein): Pmel<tm1.1Sson>/Pmel<tm1.1Sson> PMID:21949658
- Stra6 (stimulated by retinoic acid gene 6): Stra6<tm1.1Jvli>/Stra6<tm1.1Jvli> PMID:24852372

Phenotype: abnormal retina melanin granule morphology
any structural anomaly of the pigment particles in the retina
Identifier: MP:0010192
Synonyms: abnormal retinal melanin granule morphology
Parent terms: is a abnormal melanosome morphology; is a abnormal retina melanocyte morphology
